# COLO-679

Organism: Homo sapiens
Source: Harmonizome dataset GDSC Cell Line Gene Expression Profiles
Set type: cell line
Association: gene-cell line associations by differential expression of gene across cell lines
Measurement: gene expression by microarray

High expression (180):
FNTB, NRP2, PLN, TAF7L, ITGB3, DNASE2B, HTN1, KANK1, BCL2L13, CRB1, MAPK1, AKAP6, ARMC9, NPY6RP, CDKN2B, GLA, NCK2, PTPA, NDUFS1, LONRF3, NPL, ST8SIA1, FASTKD2, CHST11, ACO2,
OLIG2, TMEM255A, NELL1, NOX4, TRIP12, MKLN1, TSPAN14, GIGYF2, DARS2, SNTB1, HTR2B, GNS, INTS9, APOC1, MUC7, SIRPA, TIMM10B, MYOZ2, TBC1D4, TNIK, ART3, FGL2, KIF17, PDE3B, SPRY1,
SRGAP2, TARS2, STX7, PFKFB4, ATP6V1E1, SIRAL2, VGF, THBS2, ELMO2, ICAM1, MTAP, SLC25A11, TACO1, RCAN1, ATP6V1B2, MAP3K1, BIN3, SCARB2, GRSF1, PTTG1, NDUFB3, WDR26, AEBP1, DGKI, TMX2,
RLBP1, CBL, APOE, IL24, IDH3A, BCL2A1, AP1S2, HMG20A, SH2B3, CHL1, DCSTAMP, WDR12, MKKS, GJB1, S100A1, BIRC7, AGK, PRKAR1A, FNDC3A, NPAS2, TGDS, DUSP5, PDK4, KPNA4, MCOLN3,
LOC145678, SPTBN1, UBE2M, CNOT4, RNF123, B4GALT6, TAS2R13, ECM1, MOCS3, PIP5K1A, ZMAT3, QDPR, MRPS14, TRAF1, MECR, PTTG3P, RGS2, MCAM, INPP5F, CHCHD3, XPO4, G3BP2, AIFM1, SERPINA3, TAF13,
ENOX2, MPPED2, SS18L1, PTPN14, ABCF2, DLL3, TYR, ALDH4A1, WIPI1, S100B, MMP1, CHM, ALDH1B1, RNF14, PHACTR1, METTL9, NES, ASCC3, PNPLA4, PKNOX2, SFRP4, KCTD20, COMT, ZC3H13, RPS6KA3,
RPE, WDR46, COL9A3, TAF12, PUM3, UBE2L3, EGR3, PTPN1, TFB2M, AMZ2, A2M, APOC2, ANKRD28, NPR1, ITGA7, PLA1A, PIK3C3, MITF, EIF2S3, EN2, ADAM23, GPM6B, SLAMF7, PRAME, AGA,
BAALC, CLCN3, COL11A2, CDK17, PRCP

Low expression (246):
FCHSD2, LPCAT4, KIF1A, STX1A, SOCS1, CSPG5, TMUB2, HMGCS1, TFEB, LOC51145, C9, AVPR1A, KLK3, TRA2A, SEMA4D, CARHSP1, ADAM22, H3-4, SULT1A1, MMRN2, NFATC2IP, CYP1B1, SETD1A, SFI1, POM121L9P,
CDH11, UNC93B1, LRRFIP1, ZNF443, SMARCB1, SLC27A2, TMEM92, FAM13C, TAGLN, CYP2E1, TTF1, KIAA1217, MCUB, RING1, GUCA1A, PECAM1, PTGS1, SNRPD3, KIR3DX1, DENND3, ZMAT5, MAP2K7, CYP2B7P, PTPRC, GORASP2,
HAUS2, CFHR5, MID2, ANXA2P1, HS6ST1, FRMD4B, ATG16L1, CXCL13, ERBB2, ELF4, ADAP2, ATL2, SLC1A7, FLOT2, IFT122, SYT17, RAD51, SIPA1L3, GPR68, KLF13, CMKLR2, GABRR2, PRKCQ, ATP1B2, ATG4B,
ZC3H7B, UPK1B, RPL30, SPINK2, ASB8, FLJ11292, GPC1, MYH7B, SQOR, EGFR, GUCY1A2, PLA2G4B, TCF7L1, PRSS1, TMC7, INPP5J, OBSCN, TFRC, PLAGL1, PIWIL2, RND2, TNFSF18, HIF3A, DCAF1, PAK3,
TCF4, DCTN2, CIC, PKMYT1, PCDH12, FA2H, PDE6C, TNK1, CYP2D6, CDR2L, RECQL4, PHF1, RCE1, TNFAIP2, PIM1, CCHCR1, SLC4A10, GINS3, NEIL1, MAPK3, DUT, BCAS4, SGK2, HMGXB4, AAAS,
PTPN21, MPZL2, RASSF7, ZNF696, YBX2, NOL3, SEC61A2, TRIM26, ROBO2, SLCO4C1, MYL6, ADAM17, FETUB, GPATCH1, RPL28, MEA1, YJU2, ASS1, VPS37A, CAMK1D, LRRC14, ZNF710, FAU, TSSC4, DNM1,
ADAMTS5, AKAP8, ESM1, COMMD1, FGF23, MNX1, HDAC3, CALCRL, SLC28A1, ABI1, GABPB1-IT1, IGF1, SLIT1, TAFAZZIN, MAP3K8, SLC37A1, HPSE, TMEM39B, MTMR3, FLT3LG, CBX7, STEAP4, SH3BP1, KLF1, EPB41L4A,
LRP3, SCAMP4, NPY, OSM, VAV3, NSUN6, ALDH5A1, SAC3D1, SH2D3A, RPS21, RPS18, PITPNB, SPSB3, RIPPLY3, PSD, C1QB, VAMP5, CAMKV, SLTM, RIMBP2, RBBP9, NOD2, SPANXC, ZNF484, FAN1,
VOPP1, MFAP1, TNS1, RPS23, MYH9, RPL27, CHRNB2, MAPKBP1, TJAP1, TLR8, TAT, RPS15A, GJA1, CEP152, ALDH1A2, RPS20, RAD9A, RPL37, LRRC8E, RASSF9, TEX12, CNOT3, OR12D3, SCGB2A2, MYL10,
ARHGAP33, LIN37, CSN3, MAGEC1, TMEM87A, RPL5, PLA2G5, CYP4F8, PISD, CCDC14, RPS11, CACNA1I, PLCH1, B2M, SFTPB, PXDN, SETD3, FAAH, RPLP1, CMA1, WDR76
